DGIdb Drug Targets 2026
Organism: Homo sapiens
Source: Harmonizome
Sets of proteins targeted by drugs by data aggregation

[PHE13]BOMBESIN: GRPR
COMPOUND 1A [PMID: 2153213]: HMGCR
METHANTHELINE: CHRM1, CHRM5, CYP2D6
NERATINIB MALEATE: ERBB4, ERBB2, EGFR
CARBINOXAMINE MALEATE: HRH1
MATUZUMAB: EGFR
MPI-0479605: TTK, CTNNB1, TP53
COMPOUND 18 [PMID: 15664838]: DPP8
THIORPHAN: MME, KAT2A, HPGD, NFE2L2
  A N-acyl-amino acid that has formula C12H15NO3S. (Chemical Entities of Biological Interest Ontology, CHEBI_9568)
XMT-1001: TOP1
ADRENOMEDULLIN 2/INTERMEDIN: CALCR
L-703,606: TACR1
BASILIXIMAB: IL2RA, IL2RG, IL2RB
PEPTIDE 5 [PMID: 28562585]: GLP1R
COMPOUND 28 [PMID: 28671460]: MPO
ACENOCOUMAROL: CALU, STX4, GATA4, VKORC1, CYP2C18
(1-HYDROXY-1-PHOSPHONO-2-[1,1';4',1'']TERPHENYL-3-YL-ETHYL)-PHOSPHONIC ACID: GGPS1
COMPOUND 27 [PMID: 24900635]: RIPK1, YES1
IMC-CS4: CSF1R
ATI-355: RTN4
LEVALLORPHAN: CHRNA2, OPRM1
COMPOUND 21 [PMID: 21185185]: HCAR2
L-Β-BA: SLC1A1
CGP-37157: SLC8B1
OMALIZUMAB: MS4A2, FCER1A, IL10, IL17A
ADP-RIBOSYLATION FACTOR 1: PLD2
LIPID ENCAPSULATED ANTI-PLK1 SIRNA TKM-PLK1: PLK1
5-METHYL-5-(5-METHYLTHIOPHEN-3-YL)-4-OXO-4,5-DIHYDROFURAN-2-CARBOXYLIC ACID: HCAR3
11-CIS-RETINAL: OPN1LW
MEXILETINE: SCN5A, SCN4A, CYP2D6
  An aromatic ether which is 2,6-dimethylphenyl ether of 2-aminopropan-1-ol. (Chemical Entities of Biological Interest Ontology, CHEBI_6916)
